Organism: Homo sapiens
Source: Harmonizome dataset GO Biological Process Annotations
Set type: biological process
Association: gene-biological process associations from curated gene annotations
Measurement: association by literature curation

Genes (15):
- NME6 (NME/NM23 nucleoside diphosphate kinase 6)
- PRTFDC1 (phosphoribosyl transferase domain containing 1)
- GUK1 (guanylate kinase 1)
- RP2 (RP2 activator of ARL3 GTPase)
- GMPS (guanosine monophosphate synthase)
- HPRT1 (hypoxanthine phosphoribosyltransferase 1)
- NME4 (NME/NM23 nucleoside diphosphate kinase 4)
- NME9 (NME/NM23 family member 9)
- NME1 (NME/NM23 nucleoside diphosphate kinase 1)
- NME8 (NME/NM23 family member 8)
- IMPDH1 (inosine monophosphate dehydrogenase 1)
- NME7 (NME/NM23 family member 7)
- NME5 (NME/NM23 family member 5)
- NME3 (NME/NM23 nucleoside diphosphate kinase 3)
- IMPDH2 (inosine monophosphate dehydrogenase 2)

Gene set: guanosine-containing compound biosynthetic process
The chemical reactions and pathways resulting in the formation of guanosine-containing compounds (guanosines). (Gene Ontology, GO_1901070)
Link: http://amigo.geneontology.org/amigo/term/GO:1901070
